Disease: aniridia
Species: Homo sapiens
Database: Rat Genome Database disease ontology annotations
Description: An iris disease that is characterized by a complete or partial absence of the colored part of the eye.
Identifier: DOID:12271
Synonyms: absent iris; AN; aplasia of iris; congenital aniridia; irideremia; isolated aniridia
Parent terms: is a iris disease; is a Hereditary Eye Diseases; is a Eye Abnormalities
Child terms with annotated genes: aniridia 1 (3); Gillespie syndrome (2); WAGR syndrome (3); Aniridia 3 (1); Aniridia 2 (1)
Evidence codes: EXP inferred from experiment; IAGP association of genotype and phenotype; ISO sequence orthology

Genes annotated directly (7):
- BCOR (BCL6 corepressor): IAGP from ClinVar
- ELP4 (elongator acetyltransferase complex subunit 4): EXP from CTD
- GLIS3 (GLIS family zinc finger 3): IAGP from ClinVar PMID:25741868
- KIF21A (kinesin family member 21A): IAGP from ClinVar PMID:26893459
- PAX6 (paired box 6): EXP from CTD PMID:18322702; IAGP from ClinVar; IAGP from ClinVar PMID:10887930; 14 more | susceptibility, IAGP PMID:20664694; IAGP PMID:22171157; IAGP PMID:22815628; 1 more
- TRIM44 (TRIM family member 44): EXP from CTD
- WT1 (WT1 transcription factor): EXP from CTD

Further genes annotated to more specific terms (1):
ITPR1
